Organism: Sus scrofa
Source: Gene Ontology annotations
Aspect: biological process
Evidence codes: IEA electronic annotation; ISS sequence or structural similarity

Genes annotated directly (2):
- SOX11 (SRY-box transcription factor 11): involved in, ISS; IEA
- SOX4 (SRY-box transcription factor 4): involved in, ISS; IEA

Genes annotated directly: involved in, IEA (8):
- DLL1 (delta like canonical Notch ligand 1)
- FOXB1 (forkhead box B1)
- LHX1 (LIM homeobox 1)
- LOXL3 (lysyl oxidase like 3)
- PKD1 (polycystin 1, transient receptor potential channel interacting)
- SOX12 (SRY-box transcription factor 12)
- VIT (vitrin)
- ZPR1 (ZPR1 zinc finger)

Further genes annotated to more specific terms (12):
- ASCL1 (achaete-scute family bHLH transcription factor 1)
- CHRD (chordin)
- DBX1 (developing brain homeobox 1)
- DCTN1 (dynactin subunit 1)
- DLL4 (delta like canonical Notch ligand 4)
- DRAXIN (dorsal inhibitory axon guidance protein)
- GDNF (glial cell derived neurotrophic factor)
- LHX5 (LIM homeobox 5)
- MNX1 (motor neuron and pancreas homeobox 1)
- SMO (smoothened, frizzled class receptor)
- TBX20 (T-box transcription factor 20)
- VSTM5 (V-set and transmembrane domain containing 5)

GO term: spinal cord development
The process whose specific outcome is the progression of the spinal cord over time, from its formation to the mature structure. The spinal cord primarily conducts sensory and motor nerve impulses between the brain and the peripheral nervous tissues.
Identifier: GO:0021510
Parent terms: is a animal gross anatomical part developmental process; part of central nervous system development
Child terms with annotated genes: spinal cord patterning (4); cell differentiation in spinal cord (8); dorsal spinal cord development (4); ventral spinal cord development (7)
